Organism: Xenopus tropicalis
Source: Gene Ontology annotations
Aspect: molecular function
Evidence codes: IBA biological aspect of ancestor; IEA electronic annotation; ISS sequence or structural similarity

Genes annotated directly (2):
- abcg2 (ATP binding cassette subfamily G member 2 (Junior blood group)): enables, IEA; IBA
- xpr1 (xenotropic and polytropic retrovirus receptor 1): enables, ISS

Further genes annotated to more specific terms (1):
- slc39a9 (solute carrier family 39 member 9)

GO term: efflux transmembrane transporter activity
Enables the transfer of a specific substance or related group of substances from the inside of the cell to the outside of the cell across a membrane.
Identifier: GO:0015562
Synonyms: efflux permease activity; efflux transporter activity
Parent terms: is a transmembrane transporter activity
Child terms with annotated genes: monoatomic cation efflux transmembrane transporter activity (1)
